# KLF16 (KLF transcription factor 16)

Organism: Homo sapiens
Source: ChEA3 tissue library, pancreas
Content: genes co-expressed with the factor in samples of this tissue

Co-expressed genes (300):
SGTA, DDX54, RAVER1, ZNF787, RBM42, AKT1S1, ZNF628, NELFB, PTBP1, C19orf47, SLC25A22, NCLN, SH3GL1, SETD1A, PPP6R1, ARHGDIA, DAZAP1, PEX14, GNB2, U2AF2, ORAI1, THAP4, ZBTB45, ATAD3A, EMD,
SART1, MEN1, SNX8, SAMD1, CHERP, PKN1, ZMYND19, THOP1, SLC25A10, ELK1, B4GALT2, DNAAF5, MYBBP1A, IRAK1, BOP1, MAZ, PEX10, GIT1, PAK4, SLC66A2, ZNF777, NACC1, KHSRP, DHX37, ZNF598,
GGN, ZNF768, MAP7D1, SMPD4, TMEM201, CLUH, KLC2, CPTP, ENTREP3, HSPBP1, TSSK6, NLRX1, PELP1, ABHD8, UBE2M, RPS6KA4, ADRM1, MEPCE, TOMM40, WIZ, GRINA, GSK3A, SCYL1, FAM53A, ALDOA,
SDF4, ELL, ZNF574, RNH1, RELA, TAF6, PXN, STRN4, SRM, ZNF865, CIZ1, XAB2, KIAA2013, SF3A2, TRIM28, CENPB, TRAF7, REXO1, EHD1, ATG9A, RPUSD1, TSPAN17, VARS1, SCAF1, PTDSS2,
CTU2, AC112497.1, TBC1D10B, FOXK2, FBRS, GPR137, AP5B1, PPRC1, EEFSEC, NOC2L, LRWD1, DVL1, PLIN3, PPAN, SLC10A3, ERF, SPINDOC, HNRNPL, MBD3, GTF2F1, SNAPC2, UPF1, C11orf68, LMNB2, TBL3,
ADISSP, NOC4L, INTS15, BORCS8-MEF2B, RAB1B, PRKCSH, CTU1, CHMP1A, DPP9, SKI, GNA11, RAD23A, MAP2K2, SARS2, HPCAL1, GTPBP6, ADGRE5, VPS37B, NFKBIB, DOHH, TAB1, AXIN1, PSMD3, RANGAP1, RAB35,
PIM3, MAP1S, GMEB2, UBALD2, ZNF696, MAP3K11, RCC1L, CARM1, RRP9, SUV39H1, MRPL4, MAP3K14, RHOG, PYCR1, RPL8, ARMC6, HSF1, ANKRD13B, RNF26, TMEM250, NSUN5, PPAN-P2RY11, LEMD2, HGH1, TCOF1,
BRME1, VAC14, NFIX, CBX4, ZNF282, FIZ1, SYDE1, RP11-603B24.2, ZDHHC18, MCM5, EPN1, SF3B4, PPP1R9B, IMPDH1, CAD, ZNF213, MLST8, FASTKD4, PAQR4, CORO1B, SIGMAR1, H2AX, IRF2BP1, PLOD3, SRRT,
CDC25B, CCDC137, TPRA1, ZNF408, BOK, FKBP8, ESRRA, TYSND1, ABC13-48559800H2.1, DVL2, TRMT61A, RNF126, STK11, TSPAN4, POLRMT, TRAF2, UBL4A, ARAF, PWWP2B, AP2A1, SHC1, ENTR1, TSC22D4, PNPLA6, SHB,
PTPA, GIPC1, TBC1D25, IFRD2, BCL9L, SEPTIN9, ERFE, CDAN1, MGAT4B, PHRF1, SLC35E4, SLC4A2, ZNRF2P1, TRIM65, RALY, HPS6, LMNA, YDJC, TIGD5, RAC1, KCTD5, MLLT1, POLRMTP1, RNF40, HACL2,
PPP1R26, ATP5MF-PTCD1, SCAMP4, E2F1, EIF4G1, GATAD2A, CDT1, RFX1, CAPNS1, EPOP, GRWD1, RP11-496I2.5, ZC3H18, PTPN23, SPNS1, UBAC1, CCNO, WDR62, MRPL38, CTB-50L17.10, BSG, KCTD17, MRGBP, RUVBL2, SMYD5,
TUT1, CLN6, PKN3, ATG4D, FPGS, PHF13, GPS1, LRFN1, ST6GALNAC4, GRK6, E2F4, CNPPD1, PRR7, POLD2, NDE1, MED16, ARHGAP39, TPRN, REPIN1, HNRNPAB, MCM2, CTDNEP1, TOP1MT, HCN2, CSNK1G2
